# regulation of chemokine (C-X-C motif) ligand 2 production

Organism: Rattus norvegicus
Source: Gene Ontology annotations
Aspect: biological process
Evidence codes: IEA electronic annotation; ISO sequence orthology; ISS sequence or structural similarity

Any process that modulates the frequency, rate or extent of chemokine (C-X-C motif) ligand 2 production.

Genes annotated directly (4):
- F2rl1 (F2R like trypsin receptor 1): involved in, ISS; IEA; ISO
- Foxp1 (forkhead box P1): involved in, IEA; ISO
- Mcoln2 (mucolipin TRP cation channel 2): acts upstream of or within, ISO
- Myd88 (MYD88, innate immune signal transduction adaptor): acts upstream of or within, ISO

Further genes annotated to more specific terms (18):
- Ccn1 (cellular communication network factor 1)
- Cd74 (CD74 molecule)
- Defb25 (defensin beta 25)
- Hdac1 (histone deacetylase 1)
- Hmgb1 (high mobility group box 1)
- Klf4 (KLF transcription factor 4)
- Lpl (lipoprotein lipase)
- Lrp1 (LDL receptor related protein 1)
- Map2k5 (mitogen activated protein kinase kinase 5)
- Mif (macrophage migration inhibitory factor)
- Mir146a (microRNA 146a)
- Oas1a (2'-5' oligoadenylate synthetase 1A)
- Oas3 (2'-5'-oligoadenylate synthetase 3)
- Postn (periostin)
- Tgfb1 (transforming growth factor, beta 1)
- Tirap (TIR domain containing adaptor protein)
- Tlr4 (toll-like receptor 4)
- Tnf (tumor necrosis factor)

Identifier: GO:2000341
Synonyms: regulation of CXCL2 production; regulation of MIP-2 production; regulation of MIP2 production; regulation of SCYB2 production
Parent terms: is a regulation of chemokine production
Regulates: regulates chemokine (C-X-C motif) ligand 2 production
Child terms with annotated genes: negative regulation of chemokine (C-X-C motif) ligand 2 production (5); positive regulation of chemokine (C-X-C motif) ligand 2 production (14)
